Gene set: PMC7772531-mmc1.xlsx-DOWN GBM - UP ACBRI371-Glutamatergic Synapse
Species: Homo sapiens
Database: Enrichr library Rummagene signatures
Study: PMC7772531
Set type: gene sets mined from supplementary tables of open-access papers
Resource: https://rummagene.com/

Labelled up (13):
- ADCY1 (adenylate cyclase 1)
- CACNA1A (calcium voltage-gated channel subunit alpha1 A)
- GNG7 (G protein subunit gamma 7)
- GRIA1 (glutamate ionotropic receptor AMPA type subunit 1)
- GRIN1 (glutamate ionotropic receptor NMDA type subunit 1)
- GRIN2B (glutamate ionotropic receptor NMDA type subunit 2B)
- GRM3 (glutamate metabotropic receptor 3)
- GRM5 (glutamate metabotropic receptor 5)
- KCNJ3 (potassium inwardly rectifying channel subfamily J member 3)
- PLA2G4F (phospholipase A2 group IVF)
- PRKCB (protein kinase C beta)
- SLC17A7 (solute carrier family 17 member 7)
- SLC1A2 (solute carrier family 1 member 2)
